AMPA glutamate receptor activity
Homo sapiens, Gene Ontology annotations

An ionotropic glutamate receptor activity that exhibits fast gating by glutamate and acts by opening a cation channel permeable to sodium, potassium, and, in the absence of a GluR2 subunit, calcium.

Identifier: GO:0004971
Synonyms: alpha-amino-3-hydroxy-5-methyl-4-isoxazole propionate selective glutamate receptor activity; AMPA receptor activity
Parent terms: is a glutamate-gated receptor activity
Aspect: molecular function
Evidence codes: IBA biological aspect of ancestor; IDA direct assay; IEA electronic annotation; IMP mutant phenotype; ISS sequence or structural similarity; NAS non-traceable author statement

Genes annotated directly (6):
- GRIA1 (glutamate ionotropic receptor AMPA type subunit 1): enables, IDA PMID:1311100; IDA PMID:20805473; IDA PMID:21172611; IMP PMID:28628100; 3 more
- GRIA2 (glutamate ionotropic receptor AMPA type subunit 2): contributes to, NAS (occurs in dendritic spine) PMID:20032460 | enables, ISS; IBA
- GRIA3 (glutamate ionotropic receptor AMPA type subunit 3): enables, IDA PMID:21172611; IBA
- GRIA4 (glutamate ionotropic receptor AMPA type subunit 4): enables, IDA PMID:21172611; IBA
- GRID1 (glutamate ionotropic receptor delta type subunit 1): enables, IBA
- GRID2 (glutamate ionotropic receptor delta type subunit 2): enables, IBA

Complexes and other annotated entities (1):
- GluA1-GluA2 AMPA receptor complex: enables, NAS PMID:30872532
